GO term: 1-alkyl-2-acetylglycerophosphocholine esterase activity
Species: Gallus gallus
Database: Gene Ontology annotations
Description: Catalysis of the reaction: a 1-O-alkyl-2-acetyl-sn-glycero-3-phosphocholine + H2O = 1-O-alkyl-sn-glycero-3-phosphocholine + acetate + H+.
Identifier: GO:0003847
Synonyms: 1-alkyl-2-acetyl-sn-glycero-3-phosphocholine acetohydrolase activity; 2-acetyl-1-alkylglycerophosphocholine esterase activity
Parent terms: is a carboxylic ester hydrolase activity
Aspect: molecular function
Evidence codes: IBA biological aspect of ancestor; IEA electronic annotation; ISS sequence or structural similarity

Genes annotated directly (6):
- ASPG (asparaginase): enables, IEA
- LCAT (lecithin-cholesterol acyltransferase): enables, IEA
- PAFAH1B2 (platelet activating factor acetylhydrolase 1b catalytic subunit 2): enables, IEA; IBA; ISS
- PAFAH2 (platelet activating factor acetylhydrolase 2): enables, IEA; IBA
- PLA2G10 (phospholipase A2 group X): enables, IEA
- PLA2G7 (phospholipase A2 group VII): enables, IEA; IBA
